GO Biological Process Annotations 2015
Organism: Homo sapiens
Source: Harmonizome

ctp salvage: UCK1, UCK2, UCKL1
  Any process which produces cytidine 5'-triphosphate (CTP) from derivatives of it, without de novo synthesis. (Gene Ontology, GO_0044211)
polarity specification of proximal/distal axis: NODAL
  Any process resulting in the establishment of polarity along the proximal/distal axis. (Gene Ontology, GO_0010085)
trachea morphogenesis: SHH
  The process in which a trachea is generated and organized. The trachea is the portion of the airway that attaches to the bronchi as it branches. (Gene Ontology, GO_0060439)
lambdoid suture morphogenesis: GLI3
  The process in which the lambdoid suture is generated and organized. (Gene Ontology, GO_0060366)
c-terminal protein methylation: ICMT, LCMT1
  The methylation of the C-terminal amino acid of a protein. (Gene Ontology, GO_0006481)
positive regulation of trophoblast cell migration: ACVR1B, C1QBP, SMURF2
  Any process that activates or increases the frequency, rate or extent of trophoblast cell migration. (Gene Ontology, GO_1901165)
synaptic transmission, gabaergic: CLSTN3, GABRA1, GABRB2, GABRG2
  The process of communication from a neuron to another neuron across a synapse using the neurotransmitter gamma-aminobutyric acid (GABA). (Gene Ontology, GO_0051932)
cd8-positive, alpha-beta t cell differentiation: EOMES, IFNG, IRF1, PAX1, SATB1, TNFSF8
  The process in which a relatively unspecialized T cell acquires specialized features of a mature CD8-positive, alpha-beta T cell. (Gene Ontology, GO_0043374)
regulation of hematopoietic stem cell differentiation: EIF2AK2, FOXC1, N4BP2L2
  Any process that modulates the frequency, rate or extent of hematopoietic stem cell differentiation. (Gene Ontology, GO_1902036)
lysine import: SLC7A2
  The directed movement of lysine, 2,6-diaminohexanoic acid, into a cell or organelle. (Gene Ontology, GO_0034226)
l-kynurenine catabolic process: KYAT1, KYNU
  The chemical reactions and pathways resulting in the breakdown of L-kynurenine, the L-enantiomer of the amino acid kynurenine (3-(2-aminobenzoyl)-alanine). (Gene Ontology, GO_0097053)
glycerol-3-phosphate catabolic process: GPD1, GPD1L
  The chemical reactions and pathways resulting in the breakdown of glycerol-3-phosphate, a phosphoric monoester of glycerol. (Gene Ontology, GO_0046168)
regulation of metaphase plate congression: MAD1L1
  Any process that modulates the rate, frequency, or extent of metaphase plate congression, the alignment of chromosomes at the metaphase plate, a plane halfway between the poles of the spindle. (Gene Ontology, GO_0090235)
neural plate formation: HTT
  The formation of the flat, thickened layer of ectodermal cells known as the neural plate. The underlying dorsal mesoderm signals the ectodermal cells above it to elongate into columnar neural plate cells. The neural plate subsequently develops into the neural tube, which gives rise to the central nervous system. (Gene Ontology, GO_0021990)
response to diacyl bacterial lipopeptide: TLR2, TLR6
  Any process that results in a change in state or activity of a cell or an organism (in terms of movement, secretion, enzyme production, gene expression, etc.) as a result of a diacylated bacterial lipopeptide stimulus. (Gene Ontology, GO_0071724)
ribonucleoside bisphosphate catabolic process: MLYCD, NUDT7
  The chemical reactions and pathways resulting in the breakdown of a ribonucleoside bisphosphate, a compound consisting of a nucleobase linked to a ribose sugar esterified with one phosphate group attached to each of two different hydroxyl groups on the sugar. (Gene Ontology, GO_0034031)
ribonucleoprotein complex export from nucleus: EIF6, NMD3, RAN, RPS15, SDAD1, XPO1
  The directed movement of a ribonucleoprotein complex from the nucleus to the cytoplasm. (Gene Ontology, GO_0071426)
regulation of lateral pseudopodium assembly: KLHL41
  Any process that modulates the frequency, rate or extent of the assembly of pseudopodia from the lateral side of the cell. (Gene Ontology, GO_0031275)
establishment of neuroblast polarity: DOCK7, FGF13, RAB10
  The specification and formation of the apicobasal polarity of a neuroblast cell, a progenitor of the central nervous system. (Gene Ontology, GO_0045200)
protein k29-linked ubiquitination: ITCH, PRKN, UBE2D4, UBE2S, UBE2T
  A protein ubiquitination process in which a polymer of ubiquitin, formed by linkages between lysine residues at position 29 of the ubiquitin monomers, is added to a protein. K29-linked ubiquitination targets the substrate protein for degradation. (Gene Ontology, GO_0035519)
negative regulation of synapse maturation: ARHGEF15, NEUROD2
  Any process that stops, prevents or reduces the frequency, rate or extent of synapse maturation. (Gene Ontology, GO_2000297)
sphingosine biosynthetic process: ACER1, ACER2, ACER3, GBA1, SPTLC1, SPTLC2
  The chemical reactions and pathways resulting in the formation of sphingosine (sphing-4-enine), trans-D-erytho-2-amino-octadec-4-ene-1,3-diol, a long chain amino diol sphingoid base that occurs in most sphingolipids in animal tissues. (Gene Ontology, GO_0046512)
growth plate cartilage chondrocyte morphogenesis: MATN1
  The process in which the structures of a chondrocyte in the growth plate cartilage are generated and organized. (Gene Ontology, GO_0003429)
d-amino acid biosynthetic process: SRR
  The chemical reactions and pathways resulting in the formation of D-amino acids, the D-enantiomers of amino acids. (Gene Ontology, GO_0046437)
regulation of eosinophil extravasation: PTGER4
  Any process that modulates the frequency, rate or extent of eosinophil extravasation. (Gene Ontology, GO_2000419)
regulation of skeletal muscle tissue growth: MSTN, RPS6KB1
  Any process that modulates the frequency, rate or extent of skeletal muscle growth. (Gene Ontology, GO_0048631)
regulation of l-dopa decarboxylase activity: PARK7
  Any process that modulates the frequency, rate or extent of L-dopa decarboxylase activity. (Gene Ontology, GO_1903198)
hypersensitivity: GATA3
  An inflammatory response to an exogenous environmental antigen or an endogenous antigen initiated by the adaptive immune system. (Gene Ontology, GO_0002524)
hepatic stellate cell activation: MYOCD
  A change in the morphology or behavior of a hepatic stellate cell resulting from exposure to a cytokine, chemokine, hormone, cellular ligand or soluble factor. (Gene Ontology, GO_0035733)
regulation of monocyte extravasation: CCR2, PLCB1
  Any process that modulates the frequency, rate or extent of monocyte extravasation. (Gene Ontology, GO_2000437)
